prostaglandin transport (GO:0015732)
Homo sapiens, miEAA, GO Annotations indirect mature

microRNAs (125):
- hsa-miR-7-1-3p
- hsa-miR-6765-3p
- hsa-miR-26b-5p
- hsa-miR-1238-3p
- hsa-miR-204-5p
- hsa-miR-1236-3p
- hsa-miR-5582-3p
- hsa-miR-6833-3p
- hsa-miR-215-5p
- hsa-miR-374b-3p
- hsa-miR-1277-5p
- hsa-miR-660-3p
- hsa-miR-6858-5p
- hsa-miR-6887-3p
- hsa-miR-381-3p
- hsa-miR-548ah-3p
- hsa-miR-4433b-3p
- hsa-miR-6873-3p
- hsa-miR-3941
- hsa-miR-6838-5p
- hsa-miR-4691-5p
- hsa-miR-4784
- hsa-miR-644a
- hsa-miR-105-5p
- hsa-miR-4687-5p
- hsa-miR-4635
- hsa-miR-6749-3p
- hsa-miR-371b-5p
- hsa-miR-877-3p
- hsa-miR-4287
- hsa-miR-1224-3p
- hsa-miR-6768-5p
- hsa-miR-4264
- hsa-miR-548x-3p
- hsa-miR-6759-5p
- hsa-miR-3974
- hsa-miR-210-3p
- hsa-miR-548aq-3p
- hsa-miR-15b-5p
- hsa-miR-6748-5p
- hsa-miR-6881-3p
- hsa-miR-335-5p
- hsa-miR-330-3p
- hsa-miR-195-5p
- hsa-miR-3150b-3p
- hsa-let-7e-5p
- hsa-miR-622
- hsa-miR-103a-3p
- hsa-miR-4756-3p
- hsa-miR-6758-5p
- hsa-miR-4689
- hsa-miR-933
- hsa-miR-181b-3p
- hsa-miR-4768-5p
- hsa-miR-29a-3p
- hsa-let-7f-1-3p
- hsa-miR-659-5p
- hsa-miR-218-1-3p
- hsa-miR-6780a-3p
- hsa-miR-548aj-3p
- hsa-miR-125b-5p
- hsa-miR-548ae-3p
- hsa-miR-3911
- hsa-miR-324-5p
- hsa-miR-1-3p
- hsa-miR-15a-5p
- hsa-miR-16-5p
- hsa-miR-4420
- hsa-miR-548j-3p
- hsa-miR-107
- hsa-miR-6792-3p
- hsa-miR-149-5p
- hsa-miR-211-5p
- hsa-miR-3907
- hsa-miR-497-5p
- hsa-miR-581
- hsa-miR-155-5p
- hsa-miR-3924
- hsa-miR-8065
- hsa-miR-548am-3p
- hsa-miR-6818-5p
- hsa-miR-466
- hsa-let-7a-3p
- hsa-miR-1470
- hsa-miR-4524b-5p
- hsa-miR-642a-5p
- hsa-miR-4672
- hsa-miR-670-3p
- hsa-miR-147b-3p
- hsa-miR-98-3p
- hsa-miR-6856-3p
- hsa-miR-616-5p
- hsa-miR-6832-3p
- hsa-miR-8064
- hsa-miR-181b-2-3p
- hsa-miR-300
- hsa-miR-373-5p
- hsa-miR-7853-5p
- hsa-miR-370-5p
- hsa-miR-6793-5p
- hsa-miR-4685-3p
- hsa-miR-2909
- hsa-miR-4650-5p
- hsa-miR-296-3p
- hsa-miR-147a
- hsa-miR-4524a-5p
- hsa-miR-192-5p
- hsa-miR-6809-3p
- hsa-miR-6856-5p
- hsa-miR-424-5p
- hsa-let-7b-3p
- hsa-miR-4666a-3p
- hsa-miR-372-5p
- hsa-miR-7111-3p
- hsa-miR-371a-5p
- hsa-miR-3919
- hsa-miR-6734-3p
- hsa-miR-4667-3p
- hsa-miR-7-2-3p
- hsa-miR-1972
- hsa-miR-874-5p
- hsa-miR-5193
- hsa-miR-4275
- hsa-miR-23b-3p
- hsa-miR-181a-5p
